Gene set: HEP3B217_LIVER
Species: Homo sapiens
Database: Harmonizome dataset CCLE Cell Line Proteomics
Description: Hepatocellular Carcinoma cell line (Cancer Cell Line Encyclopedia)
Link: https://depmap.org/portal/cell_line/HEP3B217_LIVER
Set type: cell line
Association: gene-cell line associations by differential expression of genes across cell lines
Measurement: protein expression by mass spectrometry

Genes (343):
PIMREG ZNF644 DPH5 DHRS4 GFRA1 KIF20B PPP2R3A RNF169 FBXO28 PICK1 IGF2BP3 VLDLR TCF25 SGPL1 MAGEC1 POLR3G COL1A2 INPP4A TSPAN3 FGD6 UBE2A GEMIN6 MPC1 TTLL12 PCIF1
PAIP2 ALG9 NSMAF MCUB BRPF3 RANBP10 MCRIP2 MOCS3 DIS3L CD276 CNN1 PMPCB RRBP1 PET117 NQO1 PSMA6 TSC22D2 CBFB OAS3 FEN1 DGKH SLC67A1 JPT1 ZNF629 ATAT1
SIRAL2 CTSV RPL12 ERCC6 GPX1 ACSL1 TAP2 PLEKHB2 YWHAE RAB1A HMGXB3 ACO2 FOXP4 ESYT2 DPYSL3 RSBN1 STAT6 SNIP1 TFR2 SIRT3 ACBD3 ZBTB35 NAA38 BRI3BP NFIX
RNF146 MAST4 TUBB3 MOV10 SELENON YWHAH PDCD6 MBNL2 SATB1 NUBP1 CCDC59 LRP4 PTPN12 MYL6 ENO1 CYBC1 MZT1 DAPK3 PLD2 DOCK4 THOC1 IFT25 CDK2AP1 SLC35F6 POC1B-GALNT4
PRPF40B MRPS18B COASY SAV1 ATPAF1 CDKN2C CISD3 PTCD2 ZSCAN18 HP1BP3 TRMT61A GLA TMA7 CTBS DYNLT1 PLCB2 FAM120A CDK3 ZFYVE26 CLTC HDGFL2 NDUFB8 CAT RBBP8 TGFBR3
RAB12 JTB AP1M2 PRMT5 VWA8 PARP10 HIP1 DHRS4L1 LPIN1 DNAJC6 DDX17 PCYT2 HLCS PRODH FAM3A CRKL RFXANK TAB2 S100A6 SLC7A5 DCLK1 VDAC3 MIS18A AGTPBP1 GNPTG
GORASP1 MTHFD1L ERI1 LSP1 KLHL36 VAT1L ALKBH7 ARPC1A SBNO1 SPOUT1 PSMD4 DCUN1D3 IP6K1 RPL6 PTK2 PSMC4 KRAS CSTB ATP5PD ZHX3 AKT1S1 RNASEH2B FAM8A1 CUL9 RNF25
UBTD2 ARRB1 CA8 TRAF2 DNAJB12 UBE2Z COMMD5 NISCH VAMP8 PSMC3 CTNNBL1 CCDC71L STIM2 LPCAT1 CCDC90B BCL7A SETDB1 MORC3 CMTM7 NAXE NFXL1 NSF CCNL2 SLC49A4 TRIM32
STX3 TNIP1 HLA-B TSLIG3C DEK PDLIM1 ST13 TP53INP2 CIB1 SLC25A13 TNPO1 TCF3 TAF4 KIF5B FGD3 EPB41L1 CLCN3 YEATS4 CAPRIN1 MEAF6 PSMD12 PLCG2 SMUG1 SYNE2 DTX2
EML1 SNX29 KANK2 KDM4B MMUT PKHD1L1 MACC1 TRUB1 GMPR SUMF2 SMARCA1 DLD CDPF1 GMEB2 CGAS SLC25A24 SEC23A METTL15 PANX2 HNRNPDL SETMAR NUMB APOBEC3A NFATC1 APBB2
HDHD2 KDM4A RSPRY1 LGMN ALDH3A2 METAP2 KHSRP NUP133 ITGA2B RPL26 COQ10A PSMF1 PDK1 LANCL2 TSG101 MSANTD4 RPTOR MNAT1 ERLIN2 ARL3 DCDC1 TRIM16 STAT1 RBM12 CROCC
ARID1B PDK3 RAC1 ACAT1 SNX25 AGO1 AKR1C2 PI4K2A RAD50 KXD1 SH3GL1 PHF20L1 MAD1L1 RAB4B TGFBR1 MTCH1 TTI2 CKAP4 GOLM2 SLC39A8 RWDD4 VCAN RAP2B DPY19L3 CPA4
FBLIM1 ZNF148 ECSIT URI1 RPS11 IFFO1 DDX11 ATP5F1B LMAN2 MAP4K3 MYSM1 LEF1 NEDD8-MDP1 PTPN13 NGFR LNPEP CLSTN1 USF2 BRAP ZNF292 ARHGEF40 AATF SDC1 PHKA1 PSPC1
BAZ2A GTF2F2 EXOSC8 LMNA ENTPD6 TRIM37 ANKRD49 PTP4A1 MRPS18C PSMA2 CISD2 S100PBP TK1 INPP5B NUP43 STAT5B RNLS TCF7L2
